# nucleoside diphosphate catabolic process

Organism: Bos taurus
Source: Gene Ontology annotations
Aspect: biological process
Evidence codes: IBA biological aspect of ancestor

The chemical reactions and pathways resulting in the breakdown of a nucleoside diphosphate, a compound consisting of a nucleobase linked to a deoxyribose or ribose sugar esterified with diphosphate on the sugar.

Genes annotated directly: involved in, IBA (4):
- ENTPD1 (ectonucleoside triphosphate diphosphohydrolase 1)
- ENTPD2 (ectonucleoside triphosphate diphosphohydrolase 2)
- ENTPD3 (ectonucleoside triphosphate diphosphohydrolase 3)
- ENTPD8 (ectonucleoside triphosphate diphosphohydrolase 8)

Further genes annotated to more specific terms (35):
TPI1 ENTPD5 PFKFB2 ENO3 BPGM HK2 ALDOA ALDOB GAPDH PFKL ENO2 PFKM PGAM1 PKM ADPGK NUDT5 PGAM2 ENO4 PFKP GAPDHS E1B959 AMPD3 HKDC1 ALDOC HK3
GCK NUDT18 GPI ENO1 HK1 PGK1 UCP2 PKLR PGK2 LOC112447087

Identifier: GO:0009134
Synonyms: nucleoside diphosphate breakdown; nucleoside diphosphate catabolism; nucleoside diphosphate degradation
Parent terms: is a nucleoside diphosphate metabolic process; is a nucleoside phosphate catabolic process
Child terms with annotated genes: purine nucleoside diphosphate catabolic process (33); pyrimidine nucleoside diphosphate catabolic process (1); ribonucleoside diphosphate catabolic process (36)
